# determination of pancreatic left/right asymmetry

Organism: Homo sapiens
Source: Gene Ontology annotations
Aspect: biological process
Evidence codes: IMP mutant phenotype

Determination of the asymmetric location of the pancreas with respect to the left and right halves of the organism.

Genes annotated directly (5):
- ZIC3 (Zic family zinc finger 3): involved in, IMP PMID:9354794
- CCDC39 (coiled-coil domain 39 molecular ruler complex subunit): involved in, IMP PMID:22693285
- NPHP3 (nephrocystin 3): involved in, IMP PMID:20007846
- CCDC40 (coiled-coil domain 40 molecular ruler complex subunit): involved in, IMP PMID:22693285
- DNAAF1 (dynein axonemal assembly factor 1): involved in, IMP PMID:19944405

Identifier: GO:0035469
Parent terms: is a determination of left/right symmetry; part of pancreas development
